protein folding (GO:0006457)
Rattus norvegicus, miEAA, GO Annotations indirect mature

microRNAs (9):
rno-miR-195-5p rno-miR-133b-5p rno-miR-16-5p rno-miR-378a-5p rno-miR-15b-5p rno-miR-378a-3p rno-miR-1-3p rno-miR-214-3p rno-miR-17-5p
